# cell junction

Organism: Arabidopsis thaliana
Source: Gene Ontology annotations
Aspect: cellular component
Further genes annotated only to more specific terms: 931
Evidence codes: IDA direct assay

A cellular component that forms a specialized region of connection between two or more cells, or between a cell and the extracellular matrix, or between two membrane-bound components of a cell, such as flagella.

Genes annotated directly (1):
- CKL6 (casein kinase I-like 6): located in, IDA PMID:19941015

Identifier: GO:0030054
Parent terms: is a cellular anatomical structure
Child terms with annotated genes: anchoring junction (932)
